Organism: Homo sapiens
Source: Gene Ontology annotations
Aspect: biological process
Evidence codes: IDA direct assay; IEA electronic annotation; IMP mutant phenotype

Genes annotated directly (11):
- CERS1 (ceramide synthase 1): involved in, IDA PMID:19800881
- MME (membrane metalloendopeptidase): involved in, IDA PMID:20876573
- MMP1 (matrix metallopeptidase 1): involved in, IDA PMID:31380578
- MMP2 (matrix metallopeptidase 2): involved in, IDA PMID:31380578; IEA
- MMP3 (matrix metallopeptidase 3): involved in, IDA PMID:31380578
- MMP9 (matrix metallopeptidase 9): involved in, IDA PMID:31380578; IEA
- OPN1SW (opsin 1, short wave sensitive): involved in, IDA PMID:31380578
- OPN3 (opsin 3): involved in, IDA PMID:31380578; IMP PMID:36869204
- OPN5 (opsin 5): involved in, IDA PMID:22043319; IDA PMID:31380578
- PPID (peptidylprolyl isomerase D): involved in, IMP PMID:23220213
- TIMP1 (TIMP metallopeptidase inhibitor 1): involved in, IDA PMID:31380578

GO term: cellular response to UV-A
Any process that results in a change in state or activity of a cell (in terms of movement, secretion, enzyme production, gene expression, etc.) as a result of a UV-A radiation stimulus. UV-A radiation (UV-A light) spans the wavelengths 315 to 400 nm.
Identifier: GO:0071492
Synonyms: cellular response to UV-A light stimulus; cellular response to UV-A radiation stimulus; cellular response to UVA light stimulus; cellular response to UVA radiation stimulus
Parent terms: is a cellular response to UV; is a response to UV-A
